GO term: regulation of early endosome to late endosome transport
Species: Dictyostelium discoideum
Database: Gene Ontology annotations
Description: Any process that modulates the frequency, rate or extent of early endosome to late endosome transport.
Identifier: GO:2000641
Parent terms: is a regulation of intracellular transport; is a regulation of vesicle-mediated transport
Regulates: regulates early endosome to late endosome transport
Child terms with annotated genes: positive regulation of early endosome to late endosome transport (1)
Aspect: biological process
Evidence codes: IBA biological aspect of ancestor; IEA electronic annotation

Genes annotated directly (2):
- dnajc13 (hypothetical protein): involved in, IEA
- fam45 (FAM45 family protein): involved in, IBA

Further genes annotated to more specific terms (1):
lvsG
